# cellular response to astaxanthin

Organism: Rattus norvegicus
Source: Gene Ontology annotations
Aspect: biological process
Evidence codes: IEP expression pattern

Any process that results in a change in state or activity of a cell (in terms of movement, secretion, enzyme production, gene expression, etc.) as a result of an astaxanthin stimulus.

Genes annotated directly (1):
- Bcl2l1 (Bcl2-like 1): involved in, IEP PMID:22889354

Identifier: GO:1905218
Synonyms: cellular response to (3S,3'S)-3,3'-dihydroxy-beta,beta-carotene-4,4'-dione
Parent terms: is a cellular response to lipid; is a response to astaxanthin
